# ICD10:E84

Organism: Homo sapiens
Source: DISEASES (Jensen lab), knowledge channel; confidence from 1 to 5

Genes annotated directly (3):
- CFTR (CF transmembrane conductance regulator): confidence 5, MedlinePlus
- SAA1 (serum amyloid A1): confidence 4, AmyCo
- SAA2 (serum amyloid A2): confidence 4, AmyCo
